# NORGESTIMATE CTD 00000907

Organism: Homo sapiens
Source: Enrichr library DSigDB
Set type: genes related to a drug: targets, kinase assay hits, perturbation signatures and literature links
Resource: http://tanlab.ucdenver.edu/DSigDB/DSigDBv1.0/

Genes (24):
FGB, PROC, SERPINA7, CYP2C19, DRD3, ESR1, SERPINC1, SHBG, TDP1, FGG, FGA, ABCC2, CYP19A1, CRP, NR3C1, AR, PLAT, SERPINA6, PLG, F7, F8, PGR, PROS1, CYP1A2
